Relations of Homo sapiens CCDC47 in MSigDB transcription factor motif sets, through Pathway Commons

CCDC47 has its expression controlled by CEBPD; E2F1; ELK1; HLF; LEF1; MEIS1; NRF1; SP1.